# CEBPB_HepG2_hg19_2 (part 1 of 2)

Organism: Homo sapiens
Source: Harmonizome dataset ENCODE Transcription Factor Binding Site Profiles
Set type: transcription factor binding site profile
Association: gene-transcription factor binding site profile associations by binding of transcription factor near transcription start site of gene in cell line
Measurement: transcription factor DNA-binding by ChIP-seq

Genes (3903):
PIWIL2, SUCLG1, NDUFB6, FYCO1, MIR130A, CAMKMT, B3GALT1, VPS37A, RFX8, RPL34, INO80, LINGO1, CCDC57, POFUT2, REXO4, SYNGR3, MMADHC, RHOD, BLVRB, MAP1LC3B, EAPP, TMEM135, MBIP, DNMBP-AS1, PDCD2,
SS18L1, SEC31A, OPLAH, ACAP3, MIR4521, LRRC1, NOP53, FOXD2, NDUFS7, DDX5, STAT6, MRPL15, CDK2AP2, CEP76, ZNF277, TBC1D17, PPP1R1A, S100A9, PIK3R2, UBAP1, PHPT1, CITED1, SPATA2, RPL18A, CASC3,
OTUD7B, TNS3, ZNF436-AS1, DGKE, RNU6ATAC, HOXC13, OR6A2, NCAPH2, DAPK3, FRMD8, PRAP1, CEP70, KLF6, CFAP210, ABLIM3, IL17RA, CHMP1B, SLC5A6, USP35, TEX2, CNPY3, INTS4, UNC93A, NUCLEOLIN, CASZ1,
KDM4A, CTH, RBM39, GFPT1, RNF169, CCNP, CYTOR, DCAF17, NEDD8-MDP1, CFDP1, IDI1, CGNL1, COQ2, FABP5P3, CALCOCO2, DCTPP1, OXT, KCTD9, SACK1A, HINT2, PDCD6IP, SLURP1, NIT1, HIPK3, USP48,
MED30, PYGL, CDK10, RAPGEF1, CASKIN2, WDFY3, SKA1, ADAM8, ZSWIM8, SSTR2, ITGA2, N4BP2L1, PARVA, C21orf58, LINC00467, LOH12CR2, HNRNPC, TNFAIP3, ARL6IP1, MTHFD2, TJP2, CDC123, FUT7, PHOSPHO2-KLHL23, GMCL1,
MAP3K9, XRCC2, MBNL1, SLC17A2, EPM2AIP1, IFITM3, TNFSF13B, VASN, SEPHS2, IFIT1, PSMA1, ATF7IP2, SH2B3, DCPH1, ZNRF1, C1RL, NMRK1, MYL6, LINC01554, F5, DCUN1D5, CDKL4, PMM1, KLHL40, NFKBID,
SMG8, ZC3H12C, DDX18, CTBP1-DT, ARAP1, FAM151B, FOXA1, LEAP2, INTS7, OGFOD2, MIR181A2HG, TMEM231, COTL1, ANKAR, TSPAN33, AURKA, KARS1, CA8, PDCL, EIF5, C9orf163, GPATCH8, PEX3, MIR4757, ZNF786,
ZSCAN30, TARBP2, INPP1, ZNF501, ZNF512B, PLAAT5, IL3RA, NDUFB3, ETHE1, ZNF616, KLHL15, CDC42SE1, VHL, COG8, FNBP4, MARS1, TMEM114, SNAP47, RAB5A, TRAPPC6B, MIR3687-1, APOA2, SPATA32, PIP5K1A, KPNA6,
PTPN12, MIR320A, CHST14, TRIM46, TRIP12, CHSY3, TRMT44, PTP4A2, TRIR, SFR1, RP2, LOC100286922, FAH, MIR602, GOLPH3, ECH1, DHTKD1, PTPN11, MAGOH, F7, RAB20, SAR1A, TXNDC12, SNORD1C, ABCC3,
MC3R, ARHGAP5-AS1, C11orf68, CTSC, RAP1GDS1, UBE2D4, PRMT1, CHID1, NPHP1, TOP3B, MAMSTR, NR1D1, BCL2A1, USP37, GATC, CIB1, SNORA61, FNTA, H4C4, TOR1AIP1, A2M, TCTN3, C3, MST1, SLC22A23,
ZNF33B, CCDC90B, SRFBP1, SARM1, MIR636, HYAL4, ENPP3, TOM1L2, RTN4, ANKRD17, SLC30A9, CYP7A1, RHOQ, GGNBP1, WDR74, PDCD4, SRP54, QKI, ZKSCAN5, N4BP1, KNG1, NUMA1, ARF6, H2AC12, MED1,
ANKRD9, INPP5B, KRT34, FAM241A, TARS1, PNP, ENC1, TIA1, JUNB, YWHAE, SETD1A, HSD17B11, MIR3649, PLPPR3, RNF40, BDP1, GDF9, RCN1, POLQ, PRR15, B4GALT1, NDUFAF7, MIR3190, NDUFA6, AMD1,
RMP64, NPLOC4, SPAST, WNT7A, RAB11B, DTX4, CHD8, HYPK, POLDIP2, LOC100134868, EEF1AKMT1, MIR1908, INF2, CDK13, SNORD12, AGTPBP1, RAB30, HEG1, COXFA4, MIR3191, PER1, FNBP1L, LYL1, SEPHS1, POLR1B,
HDIP1, C19orf73, ANKEF1, STK11IP, DSE, SCARB2, ARL5B, HEATR5B, PMS2, TMEM267, SGPL1, SLC22A17, ZNF436, EIF4A1, MYC, LFNG, PROC, PABPC1L, ACTL7A, RALGAPA1, MED13L, APOC1P1, RABEPK, CCDC50, FAM167A,
FBXO34, CPNE1, YWHAZ, YME1L1, FBXO32, DDX19B, ZFP91, TAX1BP1, ITFG2, NCOA5, POLR2D, FGA, TMA7, RPIA, RCAN3AS, CERS4, CLEC16A, EIF3D, LOC100289230, SNORD37, AOC4P, MIR4453HG, USH1G, SRA1, CHAF1A,
HPS5, CHMP2B, SOBP, CIROZ, UAP1, RNU12, FOXN3, PRR23C, PALS1, HPS6, SAMD4A, ZNF114, PPP1R9A, HP, PPIG, TLE1, BLOC1S1, SAMM50, RAB8B, FLRT3, SLC7A5P2, TSPAN1, AKR1C4, HNMT, H4C9,
VPS18, ABHD14B, PCBP1-AS1, EIF2S2, SLC25A3, MIR3925, GTF2F1, APLF, H1-4, AGPS, SULT2B1, IDH3B, CDC42SE2, CFAP418, MOSPD3, DHPS, SNORA71E, TSEN54, AREL1, ARF1, MPND, CGN, CTSA, FBXO42, PDHX,
FRRS1L, CLDN24, RBM17, DBP, CPSF1, MIR3926-2, ACE2, SLU7, SLF2, HNRNPF, COPS7B, GNG5, CXADR, NFAM1, NFKB2, SLC22A11, STK38, RBMS1, PTCD3, SHPK, ELOVL2, SNX27, STIL, NR2F1, NSMCE4A,
SPOCK2, MIR3661, CAMK2G, BLTP3A, OGDH, NAB2, EPC1, ZFAS1, STPG1, ACVR2A, HRG, CBX4, XPOT, XYLB, CEMIP2, TXLNA, NEDD8, MIR4505, LOC648987, MYNN, PTPN9, DCAF11, ZNF548, MIR3936HG, MMP11,
JRKL, DNTTIP1, FGL1, SPRY4, EPB41, TMEM242, MIR3926-1, MIR4756, LIN54, GABPB1, SLC11A1, TDRD10, RSBN1L, MOB4, TMEM183A, UBOX5, VPS26A, ARHGAP33, NSMCE1, LMF2, ELOVL3, FZD4, SNORD50B, LARS2, CCNK,
SCRIB, TOP1, MIS18BP1, EMC9, BCAS4, ZNF224, SLC35A1, RNF138, MIR4257, AASDH, MCRIP1, MRPS16, DUSP11, AP1AR, MTFR2, ESCO1, PLEKHJ1, POMP, MIR4515, PSMD12, NCOA4, LARS1, ACHE, ABCA1, GCFC2,
KPNA1, PIM1, ADPGK, MRPL54, NAMPT, FAF1, ERLEC1, NSUN5, NEMF, COL1A1, SETD3, LOC644961, LRP1B, CAB39, RTL10, DHRSX, LOC653160, ANXA6, AP5S1, IGFBP1, YARS1, SRSF2, TRPM7, N4BP2L2, SLC2A11,
NIT2, PRSS41, STOML2, COX5B, MRPL53, BRD10, STAT1, ZNF431, RMRP, MIR1185-1, TMBIM1, ZNF526, LOC100422737, TTC14, DNAJC2, ATP6V1G2, BABAM2, CHKA, DEGS1, NUP98, PABPC4, TXNIP, SLC36A4, RPL27, TMEM256,
NPAS2, ZNF362, ALOXE3, OGA, PEX14, PRPF38A, VAT1, PHF14, RWDD3, DNM2, C5AR1, INSIG2, TSLIG1, PCK2, GMPS, FABP1, MIR449A, CDC6, ZNF571, EIF5A2, FBXO7, PSMB3, TCIM, ZC3H4, ALDH2,
INTS12, NME6, STX16, LINC01011, PPP1R21, MYO7A, C11orf91, IL6R, SPIRE2, MRPL55, TOB1, SOCS2, MYLK-AS1, ZNF750, HPR, APOL6, RNF114, SUN2, WFDC3, MAN2C1, FYRD1, DRAM1, GSR, TFE3, COIL,
SMIM14, CIAO2A, SCFD1, FAHD1, SLC22A15, GM2A, C2CD5, MRPL46, ZNF202, PFKL, CCL16, TMEM140, CHMP4C, NSD2, MIR548H4, QTMAN, NKX3-1, ASXL1, TMX4, PLK3, TCF25, RNF217-AS1, TMEM88, MRPS11, P4HB,
SLC4A7, LOC643441, KRABD4, DGUOK, ADGRG6, CS, MT2A, WDR81, MAP2K4, KBTBD6, KPNB1, CDR2, RAB32, GTSF1L, RHPN1-AS1, ALDH18A1, CD274, RBMX, MORF4L2, GPATCH3, RAP2B, POLI, AP3B2, SQLE, VLDLR,
SCARNA27, PDP2, H2AC15, CCNT2, ZNF22, TBC1D20, DISP1, BRIX1, PRMT5, CORO7-PAM16, SMPDL3A, PBLD, AFG3L1P, CALCB, LIMS1, MIR4665, SNRPE, CMC2, CXCL12, VTRNA1-2, NDUFAB1, TRPM2, CCDC12, LTO1, SSC4D,
STK3, TRIAP1, INHBC, SLC40A1, SHQ1, MCM7, ORM1, PYCR1, TRAPPC3, ZNF14, ST3GAL6, C2CD3, TXNDC5, GLS2, OGFR, ZNF444, GGH, NFX1, RBM4, PUS10, ASPA, RGL3, XBP1, SMARCA1, MXD1,
CEBPZ, PEX26, POGLUT3, MROH8, LOC100288846, MEF2D, SLCO1B3, PDE3B, POLR3E, NSDHL, MTDH, BLOC1S1-RDH5, POLK, NEDD1, SMCR8, FUT5, ASCL2, PHGDH, CRYM, TRAF3IP2, SDHAF1, SNORA44, BORCS7-ASMT, KIAA0232, RPS5,
BAG2, FASN, ANKRD2, LRRC37A3, MIR130B, WHAMMP3, MIR4741, ATP5MF, SBDSP1, COQ7, PTMA, GADD45A, GAST, MIR376A2, BCAT1, FASLG, NR0B2, COQ10B, PHB2, MALAT1, QTRT2, PITPNA, DRC4, PPP1R7, ELMOD3,
MED13, SEC62, MIR423, NFKBIB, TMEM198, RPL24, SWSAP1, CACYBP, ATP5ME, PRKACA, LRP10, LINC00239, PSMB4, SLC33A1, ZBTB4, TRMT61B, SNORA55, TOMM5, ACTB, LIG4, FZR1, B4GALT7, STAB1, HACE1, TMEM222,
A1CF, MITF, NFKBIA, INHBE, PRKAG1, CLK4, KMT5C, RPL10A, BST2, MBD4, GLG1, OBI1, TBX4, KAAG1, STK17A, C16orf86, MIR300, FBXO16, MARCKS, ZNF268, CEBPA, BPIFB2, CLGN, IRF2BP1, FAM120B,
BBC3, H2BC4, THRAP3, ECHDC2, LOC100128361, P4HA1, PGRMC2, SPATS2L, NBR2, CPSF4L, ALG1L1P, APOA1, RNF41, ADM2, SNRPB2, CSF3R, TERF2IP, MANSC1, HNRNPU, ARMC6, MPV17L2, NCKAP1, PEX19, DENND1B, PTPA,
PCNP, MIR4285, SLC35D1, NFE2L2, SKIC8, ZNF547, U2AF1L4, PAFAH2, COA5, CCNA2, JPH2, SNORA80B, PHF20, SNRNP40, TRIQK, MIR4795, SACK1D, MIR549A, MATCAP1, ZC3H7A, FAM227B, LRRC61, ARHGAP24, ZFP36L2, ANKRD18DP,
RPP14, TNRC18, UAP1L1, LINC03033, MINDY1, SPRYD7, CHPF, NUP58, BACC1, ATP5MC2, NYNRIN, GAB2, PNPO, ZNF341, TLCD4-RWDD3, C9orf72, IFNGR1, GSTO1, RAD51, PPRC1, EBPL, MIR345, SLC6A14, RNASE2CP, RNF144B,
CAMK1, MCOLN1, BUD13, FBXW9, NUDT6, TRIM47, SERPINF1, MKRN2, ERCC6L2, PKIG, PNPLA2, ANKZF1, SEC23A, LASP1, FBXO38, PGK1, ITIH1, ARPC5L, MIA2, RDH11, UTP14C, SMC1A, MISO1, ZNF670-ZNF695, AGPAT1,
GGPS1, C19orf53, PHF8, FBXO36, DAGLA, MON1B, SOX12, MARK3, MRPS31, HSP90B1, TCTA, ARHGAP45, RBM45, ZNF573, MIR145, ANKRD39, PITX1, MRPS30, ANKRD10, MEF2B, ATP11A, INO80B, SLC25A21, URGCP, PPP1R27,
SLC27A4, MAD2L1BP, GPX1, PPP1R3E, CLPB, KLHL12, PAF1, FAF2, SIX5, SPCS3, SHC3, NRARP, KDM6B, SFT2D2, LINC00242, LOC100130691, B3GLCT, FST, LONRF1, UBC, ENTPD6, TLNRD1, RIN2, IWS1, MIR4754,
MIGA2, CTTN, NUDT4, WDR7, MIR376B, MAP2K3, PRDX1, PPP1R15A, F12, TUT1, MTMR4, ARMC12, RAB2A, DUSP23, GUSBP1, NDUFS4, APOH, BRCA1, SLC25A28, PRND, MFAP4, SUV39H1, SMIM5, DDX42, SH3BP2,
PCM1, FLJ21408, APIP, ZNF7, PPM1B, TFAP4, ASPH, POC1A, ITCH, AARS1, AGPAT3, DENND6B, MAPRE2, ZRANB3, CTBP1, SNRPD2, TRMT10B, LOC100652770, MREG, AGA, ZC3HAV1, CDT1, NGRN, BDNF-AS, FADS1,
CPS1-IT1, MIMT1, ECPAS, TEKT1, TIAL1, MIR2392, LDLR, KYNU, PIP4P2, PCBP4, MIR376C, RNU4ATAC, KPNA5, MTRNR2L1, SCAMP1, TUBB3, SYT11, BORA, TUSC2, RBM10, DEPDC7, NDUFS1, DNAAF1, DYNC2LI1, PRM1,
GPN3, NUDT21, FANCL, IMMT, USP22, ST7-OT4, OR52B6, MYCNOS, ACD, PCBP2, PREPL, DIXDC1, CDCP2, ARL15, IGF2R, OGT, MYPOP, NABP1, BIRC2, SNHG11, RNF7, ATF6, TTC27, RRBP1, ARFGAP1,
CPSF6, ZNF460, UBE2K, RASSF8, ARL4D, NRIP1, ASB13, TPK1, SNTB1, PLXNB1, DUSP1, SNORA17A, ZNF77, ASNSD1, ZNF250, AGGF1, RABIF, DEFB1, ZBTB24, LGR5, AP2B1, GLIS3, FGFRL1, COPB2, ETV6,
CLIC4, ATXN2L, SCD, ARMC1, SMPD2, SWI5, KLHL38, FASTKD3, SGTA, DDI2, KIF16B, NOM1, H2AC7, BCL2L1, CHST10, MRPL3, KANSL1L, SETD4, EPHA2, VMO1, SLPI, DSTN, RNF123, ANKRD11, ATG7,
ACSF3, TOMM22, MAT2A, OR1D4, RBM14-RBM4, VMP1, DMAP1, MIR3175, NUDT5, LOC148413, UGT2B4, EIF2S3, PTRH2, CALM2, ZNF816-ZNF321P, LZTFL1, DHCR7, ZFP90, RPL13AP5, FBLL1, ZMIZ1, SLC25A12, MMP19, ZFP64, FOXP1,
DNAJC19, DENND3, IL4R, CYP51A1, MGAT4A, CD302, ASB16-AS1, MST1P2, URAD, MIR626, DKC1, EIF4H, CMTM6, HSPB7, FTX, TMEM69, MDM4, LDLRAD1, CXXC1, MIR3652, LRTOMT, RNF185, SLC13A5, TSPYL2, PNPLA8,
SLC19A2, RFK, STXBP4, TSN, EXD3, NKX2-1, NAA25, APPBP2, RNF167, SGMS1, SMARCAL1, RAD21, CNOT7, ZNF706, LMBR1L, MTTP, EP300, HDAC5, DNAAF2, MAP2K7, IFRD1, IGHMBP2, EIF4EBP2, ARIH2, SLC9B1,
SIN3A, NDEL1, CAMP, RAB5B, IFT54, APOM, ETNK1, SBF2, NADK, MAFG, SYBU, SRSF3, NDUFS5, SNORD60, SNORA50C, HPGDS, TUBA1B, UBL7, BCL7A, RGR, KLC2, GSTCD, CAPZA1, MAP3K6, MTHFS,
TBL1XR1, SSBP4, DTL, HMMR, ASS1, CD63, EIF2B4, ATXN1L, OTUD6B, RALY, HBS1L, SKA3, ANXA9, GPALPP1, RPS6KB2, SMIM29, PPP6R1, BRIP1, GABPB2, PROS1, VWC2L, PCNX4, LYPLA1, COX7A2L, ZNF44,
MIR658, PKDCC, NOL11, POT1, EXOC6B, OSBPL3, VPS4B, HACD2, PIP5K1B, LOC728392, C8orf33, IL22RA1, DDX51, GALNT9, CCDC163, PDK1, CIB4, ZNF2, ADAMTSL4, TBP, AAMP, CLUH, METAP1, NAA38, FOXM1,
KDM6A, FGG, SERINC4, MBOAT7, MYRF-AS1, NT5DC3, MIR3939, ORC5, ODAM, LMO4, SCN8A, FAM169A, PTGDR2, OSGIN1, IDH1, SLK, METTL5, HJV, ATE1, ACSL3, POLE3, KCTD21, POLR2A, RIC8A, RBM12,
VPS28, NIPA2, MPV17, TRIM7, FOXJ3, SETD7, OTOP2, VMA12, WWC2-AS2, PIP4P1, PCGF2, SMAD6, MIR4651, OCEL1, XRN2, THUMPD1, METTL14, RABAC1, FYN, PIGU, RNF170, ZNF804A, INTS15, MSH2, COPS4,
KLB, UBE2Z, RHEB, PTEN, PPP4R3B, ALG13, RAPGEF6, DOCK5, DYNLRB1, CPEB3, ATP5MC3, PASK, B3GNT1, DNAJB14, ARAP3, RERG, GARRE1, C1GALT1, RAD51AP2, LOC157273, IMPDH2, MPG, GPRC5C, AAR2, GGA2,
HYAL3, MARCKSL1, JMJD6, MIR22HG, HIVEP2, GFER, CUL2, PRUNE1, PHACTR4, MYL6B, FANCI, LRIG1, COMMD4, SLC41A3, BUD31, PTPN4, NOL9, SCLT1, DNAJC25, BCL2L2-PABPN1, POC5, ZNF276, TLE3, PA2G4P4, MRPS15,
PELP1, SWT1, SLC17A5, CYP20A1, MIR4734, UBFD1, KIF1B, RSL24D1, H2AC20, MIR4429, MIR3648-1, YES1, AP1M1, ADGRG1, XRCC5, TMEM14B, AMACR, LTBR, RCAN3, PPTC7, BET1, GATD1, RACK1, HSPD1, TMEM121,
DNAJC25-GNG10, RSRP1, CHPT1, TBPL1, CLCF1, RBM43, HEPACAM, PHYKPL, LRIF1, ROMO1, EPAS1, UPP1, TMEM179B, TPST1, C15orf61, ABHD10, AHSG, SREK1, STT3B, PDS5A, FLJ37201, GPHN, MSL2, RFXAP, ROCK2,
ABCA11P, RALGAPA2, DNAJA3, HMGN2, CAMK2N2, PKM, ZBTB1, SESN2, PLK4, EMP2, LINC00612, SYN3, TESK1, CDC7, MTO1, PFDN2, NSFL1C, SPMIP10, ACSS2, CHRNA1, AIRIM, DDX47, RRN3, LONP2, ARID4A,
NEMP2, DHRS4-AS1, OCIAD2, VEGFD, ZSWIM5, MATCAP2, PRM3, RBFOX2, HPD, MEST, SMARCA5, IFT172, DYNC1LI2, H2BC15, RXRA, KNOP1, ZIM2, TM9SF1, PDXK, BLCAP, GET3, HAX1, TYW1, RPL19, LSM14A,
ISOC2, RPP25L, FAM149B1, TIMM44, ARID5B, GIN1, TM4SF1, TRIB1, TBL1Y, SOX10, H2AC6, ZDHHC5, RNF44, VAMP8, FHOD1, SERPINI1, NOC4L, SRCIN1, ARSB, SLC1A4, CIMIP5, VPS4A, MAU2, NR1H2, ZFP36L1,
ADIPOR1, PLA2G15, ARFGEF2, ADCY10, SLC39A14, MIR3178, ULK4, SPR, FLJ42351, CD248, ANG, ZBTB44, C18orf63, SNORD72, CFLAR, RPL9, SIRT5, HCAR3, PPP1R3B, BMS1P4, CTDSPL, DIP2C, SH3YL1, OAZ1, CCNQ,
PLS3, TSEN15, SERPIND1, MAOB, SNRPG, CTR9, MAL2, AVL9, LSM12, ZNF773, MIR4461, TDP2, OCRL, KCNS3, OXNAD1, RNF24, MACO1, CITED4, SACK1G, ADAR, FBXO30, ATRAID, CORO7, ZBTB2, FAM47E,
MITD1, INTS14, ZMIZ2, MFSD11, CDC73, ARSF, TOP3A, UBQLN1, SLC67A1-AS, ZNF169, NIP7, SPNS1, ZBTB10, YTHDC1, GOLGA2, SASH1, TNFRSF1A, LRRC75B, XPO5, RDX, LSM4, MBD6, PRMT3, IL1RAP, SNX24,
LOC100506469, S100PBP, BORCS5, NDRG1, PPIL6, PUSL1, DEF6, MON1A, ALG3, ZHX2, FEM1C, NTSR2, PSMB2, KCNG3, LONRF3, MIR589, RIBC1, GPT, TSPYL4, NBN, ATP5F1D, RAD23B, SUPT3H, MRPL45P2, IMPA2,
SNORA31, RTP3, SUMF2, IGDCC3, SACM1L, ITGB3BP, FEM1B, OR9Q1, RANBP10, MINDY4, PRR15L, GCLC, LRRC23, HELZ2, EIF1, FDXR, BAIAP2, COQ5, NSRP1, ZNF555, ATP2B2, CX3CL1, NANP, RAB34, RAB3IP,
RUVBL1, FAABTP, GFOD2, HES1, ANXA2R, GPAT3, GDF7, NXT2, LRBA, CARS1, LMNB2, PRDX5, PSMD3, MAN1A1, DHRS12, TRIM33, CENPBD1P, CTNNB1, IPMK, CFAP119, COL6A4P1, TNPO2, COX4I1, FAM181A-AS1, CYB5R5,
MIDEAS, CXCL2, LYN, TMEM168, TRMT112, NOP9, TEX14, RIPK4, UBAC2-AS1, TK1, RBM14, CSTPP1, TBK1, TOB2, TMEM230, TBCCD1, CASP9, DLG2, ZNF446, SETBP1, CPOX, RNF113A, F13B, DBI, FAM177A1,
CAPN8, AURKAIP1, MIF, ALS2, SUCLA2, NDUFA10, SRSF6, PLRG1, MEMO1, TAF1D, HSDL1, MUSTN1, LIPT1, ATF7, SLC16A3, CCDC71, ZNF429, PPP3CA, CTDSP2, HK1, HSPA8, DMXL1, LRP1, TPX2, SEPTIN10,
ZBTB11, ZNF721, ATP5IF1, CD38, PCBP1, MELTF, CLTB, RPL31, PMPCB, KBTBD3, UTS2B, NBR1, BYSL, FKBP1B, FDPS, MAP4, MIR4687, ST3GAL2, CYB5A, HSD17B7P2, SPIN1, UGDH, GABARAPL2, RETSAT, TMEM51,
GSDMD, SLC4A1AP, NPAS4, MTF1, PBOV1, ARHGAP22, CCDC191, H2BC21, FNDC11, MIR1281, CEP162, BPNT1, SLC20A2, GTF2IRD2B, PCIF1, TIPARP-AS1, GOLT1A, PPFIBP1, DSP, R3HDM1, TXNDC11, NBPF1, FAM234A, GOT1, MRPL30,
SCML4, SEH1L, SQOR, SFPQ, NF1, BTBD1, CARD9, TCF7L2, ASNS, MPC1, ENPP1, FOXQ1, TECR, HMG20A, GCH1, FOXN4, H2BC5, CYB5D1, HIVEP1, APOL3, CCDC62, DLEU2, H2AC21, CETN2, ST7L,
ADH5, C4BPB, KCTD20, SPATA31G1, DTWD2, WASF1, SMOC1, NDUFA11, SNORD104, GRWD1, BET1L, SLC35A5, KMT5A, HIRA, ZMYM2, ASCC3, HMGN3, IGFLR1, GFUS, ZNF384, ATP6V1A, LOC100507053, JAGN1, MYOM1, RNASE2,
TMBIM4, SLC9A1, MIR3682, ASB3, SNHG29, HGD, RORC, PHACTR3, MIF4GD, ACAD9, UBE2B, SLBP, ACTR2, RDH16, MRGPRX3, RPS19, SERPINB9, ECI1, TMEM131, ITGA1, APMAP, FBXO3, KPNA7, LOC339803, SMU1,
DDX52, LPIN1, INHBB, SNX25, LOC100506746, ANKRD13D, TMEM59L, CCDC186, MIR141, GPX4, MIR663A, TSPAN7, CCDC167, PECAM1, UMOD, TCF3, FKBP9, RAB11FIP1, GALE, SF3B6, GXYLT1, ZKSCAN2, ZNF816, B4GALT2, AMBRA1,
LGALS8, LINC00273, SIRT4, ISL2, GSK3B, KRT38, EID1, CLPTM1, MIR3143, ARHGAP11A, CTDP1, MRPL38, HSD17B6, PACRG, SPRED1, DCAF5, SLC25A10, MIR4437, ZFAND2B, SLC5A11, CDK5RAP3, AZI2, VTA1, MDM2, CEP55,
RPS20, CTDSP1, SH3TC1, SSH3, ZMYND8, GTPBP10, CNEP1R1, H2AZ2, GPR35, ZNF512, BPTF, FMC1, ZDHHC4, ABHD14A-ACY1, RPL13A, H1-10-AS1, EMC8, IQCK, NXPH3, FANCA, TTC41P, RAD18, CNOT12, SNORA17B, MAP3K12,
TMEM102, NIM1K, KNSTRN, DIRAS3, PRLR, ADAM9, GUCA1A, CCDC88A, GNG7, HIF3A, CRAT, NCR3LG1, P4HTM, SLC23A1, DRAP1, SLC43A2, GSE1, RPL12, COASY, SCP2, JADE3, ATP9B, IER5L, GRIPAP1, EMG1,
TTLL4, TMEM147, COPS5, ZFAND2A, MRPL44, PRSS3, WASF2, PDCD10, SGO2, INO80E, MCL1, IFT122, AP4S1, RTKN, MPHOSPH10, CAPN11, SREBF2, ADAM17, POLRMT, DYNC2H1, CAPS2, TDP1, HACD1, CIRSR, TIPRL
